# RPS6KA6

Organism: Homo sapiens
Source: miEAA, NPInter mature

microRNAs (2):
hsa-miR-379-3p hsa-miR-411-3p
